Organism: Homo sapiens
Source: TransmiR v3, ChIP-seq

Level 1: binding at a predicted promoter (5):
hsa-mir-3648-2, hsa-mir-10396a, hsa-mir-12136, hsa-mir-4773-2, hsa-mir-6846

Level 2: binding at a promoter supported by high-throughput data (1):
hsa-mir-612

Transcription factor: ZNF695 (zinc finger protein 695)
